# developmental and epileptic encephalopathy 13

Organism: Homo sapiens
Source: DISEASES (Jensen lab), knowledge channel; confidence from 1 to 5

A developmental and epileptic encephalopathy characterized by onset of intractable seizures in the first year of life with impaired development or developmental regression after seizure onset that has material basis in heterozygous mutation in the SCN8A gene on chromosome 12q13.

Genes annotated directly (1):
- SCN8A (sodium voltage-gated channel alpha subunit 8): confidence 5, MedlinePlus

Identifier: DOID:0080445
Synonyms: DEE13; early infantile epileptic encephalopathy 13; EIEE13
Parent terms: is a early infantile epileptic encephalopathy; is a autosomal dominant disease; is a developmental and epileptic encephalopathy
